Organism: Mus musculus
Source: DoRothEA
Confidence scale: A (highest, curated) to E (lowest, predicted from motifs or co-expression)

Confidence A, negative mode of regulation (1):
Erbb2

Confidence A, positive mode of regulation (15):
Plaur, Agtr1b, Wt1, Ets1, Agtr1a, Mmp2, Tgfbr2, Bdkrb1, Ptgs2, Vim, Timp2, Muc4, Mmp7, Syn2, Tnf

Transcription factor: Etv4 (ets variant 4)
